# Dowling-Degos disease

Organism: Drosophila melanogaster
Source: Alliance of Genome Resources disease annotations
Evidence codes: IEA electronic annotation

A pigmentation disease characterized by a reticulate pattern of abnormally dark skin coloring, particularly in the body's folds and creases.

Associated genes (3):
- CG31139 (uncharacterized protein): implicated via orthology, IEA based on POGLUT1 (Hsa)
- O-fut1 (O-fucosyltransferase 1): implicated via orthology, IEA based on POFUT1 (Hsa)
- rumi (rumi): implicated via orthology, IEA based on POGLUT1 (Hsa)

Further genes annotated to more specific terms (2):
Kul, kuz

Identifier: DOID:0060256
Synonyms: acropigmentatio reticularis; dark dot disease; DDD; Dowling-Degos-Kitamura disease; reticular pigment anomaly of flexures; RPK
Parent terms: is a Hyperpigmentation; is a Genetic Skin Diseases; is a Papulosquamous Skin Diseases
Child terms with annotated genes: reticulate acropigmentation of Kitamura (2)
